Organism: Homo sapiens
Source: Gene Ontology annotations
Aspect: biological process
Evidence codes: IBA biological aspect of ancestor; IEA electronic annotation; IGI genetic interaction; ISS sequence or structural similarity

Genes annotated directly (2):
- ENPP3 (ectonucleotide pyrophosphatase/phosphodiesterase 3): involved in, ISS; IEA
- KARS1 (lysyl-tRNA synthetase 1): involved in, IGI with UniProtKB:Q5XIM7 PMID:19524539; IBA; IEA

GO term: basophil activation involved in immune response
A change in morphology and behavior of a basophil resulting from exposure to a cytokine, chemokine, soluble factor, or to (at least in mammals) an antigen which the basophil has specifically bound via IgE bound to Fc-epsilonRI receptors, leading to the initiation or perpetuation of an immune response.
Identifier: GO:0002276
Parent terms: is a leukocyte activation involved in immune response; is a basophil activation; part of myeloid cell activation involved in immune response
